microRNA: hsa-miR-548ag
Species: Homo sapiens
Database: DIANA-TarBase v9

Targets supported by HITS-CLIP (16):
BTBD7 CTNNB1 FAT1 FBXO30 HAT1 KIAA1191 LRRC36 MAPK6 MARCHF7 MYCBP2 OPA1 PSME3 RFX3 SLC38A2 WLS ZNF292
